# MP:0006356 abnormal third pharyngeal arch artery morphology

Organism: Mus musculus
Source: Enrichr library MGI Mammalian Phenotype 2017
Set type: genes associated with a phenotype

Genes (11):
Ripply3, Vegfa, Ece1, Rdh10, Fgf8, Mrtfb, Ccm2, Aldh1a2, Ednra, Nrp1, Tbx1
